Cell type: Cancer stem cell, Undefined, Liposarcoma
Species: Homo sapiens
Database: CellMarker 2.0
Papers: Designing precision medicine panels for drug refractory cancers targeting cancer stemness traits. Biochimica et biophysica acta. Reviews on cancer 2020 (PMID 33188876)
Tissue: Undefined
Condition: Liposarcoma

Marker genes (6):
- ALDH: review (PMID 33188876)
- KLF4 (KLF transcription factor 4): review (PMID 33188876)
- NANOG (Nanog homeobox): review (PMID 33188876)
- NGFR (nerve growth factor receptor): reported as CD271; review (PMID 33188876)
- PROM1 (prominin 1): reported as CD133; review (PMID 33188876)
- SOX2 (SRY-box transcription factor 2): review (PMID 33188876)
